# signal transduction involved in dna damage checkpoint

Organism: Homo sapiens
Source: Harmonizome dataset GO Biological Process Annotations
Set type: biological process
Association: gene-biological process associations from curated gene annotations
Measurement: association by literature curation

A signal transduction process that contributes to a DNA damage checkpoint. (Gene Ontology, GO_0072422)

Genes (68):
- PSMD13 (proteasome 26S subunit, non-ATPase 13)
- PSMD11 (proteasome 26S subunit, non-ATPase 11)
- PSMD4 (proteasome 26S subunit ubiquitin receptor, non-ATPase 4)
- CDK2 (cyclin dependent kinase 2)
- PSMB9 (proteasome 20S subunit beta 9)
- TP53 (tumor protein p53)
- PSMB5 (proteasome 20S subunit beta 5)
- PSMD5 (proteasome 26S subunit, non-ATPase 5)
- UBB (ubiquitin B)
- TRIAP1 (TP53 regulated inhibitor of apoptosis 1)
- MDM2 (MDM2 proto-oncogene)
- PSMB4 (proteasome 20S subunit beta 4)
- PSMD14 (proteasome 26S subunit, non-ATPase 14)
- PSMB1 (proteasome 20S subunit beta 1)
- PRPF19 (pre-mRNA processing factor 19)
- PSMB2 (proteasome 20S subunit beta 2)
- PSMB7 (proteasome 20S subunit beta 7)
- CRADD (CARD and death domain containing adaptor protein)
- PSMA2 (proteasome 20S subunit alpha 2)
- PML (PML nuclear body scaffold)
- PSME2 (proteasome activator subunit 2)
- PSMA3 (proteasome 20S subunit alpha 3)
- PSMC2 (proteasome 26S subunit, ATPase 2)
- PSMD6 (proteasome 26S subunit, non-ATPase 6)
- ATM (ATM serine/threonine kinase)
- PSMD9 (proteasome 26S subunit, non-ATPase 9)
- PIDD1 (p53-induced death domain protein 1)
- SOX4 (SRY-box transcription factor 4)
- PRKDC (protein kinase, DNA-activated, catalytic subunit)
- PSMB10 (proteasome 20S subunit beta 10)
- PSMC6 (proteasome 26S subunit, ATPase 6)
- PSMA5 (proteasome 20S subunit alpha 5)
- PSMD1 (proteasome 26S subunit, non-ATPase 1)
- MUC1 (mucin 1, cell surface associated)
- UBA52 (ubiquitin A-52 residue ribosomal protein fusion product 1)
- PSMB11 (proteasome subunit beta 11)
- PSMB8 (proteasome 20S subunit beta 8)
- PSMB6 (proteasome 20S subunit beta 6)
- GTSE1 (G2 and S-phase expressed 1)
- PSMA4 (proteasome 20S subunit alpha 4)
- PSMB3 (proteasome 20S subunit beta 3)
- PSME1 (proteasome activator subunit 1)
- PSMC1 (proteasome 26S subunit, ATPase 1)
- PSMA6 (proteasome 20S subunit alpha 6)
- CDKN1B (cyclin dependent kinase inhibitor 1B)
- PSMA7 (proteasome 20S subunit alpha 7)
- PSMF1 (proteasome inhibitor subunit 1)
- PSMC4 (proteasome 26S subunit, ATPase 4)
- CDKN1A (cyclin dependent kinase inhibitor 1A)
- CDC5L (cell division cycle 5 like)
- RPS27A (ribosomal protein S27a)
- PSMD7 (proteasome 26S subunit, non-ATPase 7)
- PSME4 (proteasome activator subunit 4)
- PSMA1 (proteasome 20S subunit alpha 1)
- PSMA8 (proteasome 20S subunit alpha 8)
- PSMC5 (proteasome 26S subunit, ATPase 5)
- PSMD10 (proteasome 26S subunit, non-ATPase 10)
- COP1 (COP1 E3 ubiquitin ligase)
- CASP2 (caspase 2)
- PSMD3 (proteasome 26S subunit, non-ATPase 3)
- PSME3 (proteasome activator subunit 3)
- PSMD12 (proteasome 26S subunit, non-ATPase 12)
- PSMC3 (proteasome 26S subunit, ATPase 3)
- PSMD8 (proteasome 26S subunit, non-ATPase 8)
- CHEK2 (checkpoint kinase 2)
- PSMD2 (proteasome 26S subunit ubiquitin receptor, non-ATPase 2)
- UBC (ubiquitin C)
- GML (glycosylphosphatidylinositol anchored molecule like)

Link: http://amigo.geneontology.org/amigo/term/GO:0072422
